microRNA: hsa-miR-181a-3p
Species: Homo sapiens
Database: DIANA-TarBase v9

Targets supported by CLASH, qCLASH (1):
HOOK3

Targets supported by HITS-CLIP (327):
ABCC4, ABCC5, ACSL1, ACSL3, ACTR3, ACVR2A, ADAM22, ADGRB3, AGO3, ALS2, AMPH, ANKHD1, ANKHD1-EIF4EBP3, ANKS1B, ANXA1, APP, APPBP2, ARL4A, ARPC1A, ASPNAT, ATL1, ATL2, ATP2C1, ATP5MC1, ATP6V1A,
ATXN7, B3GAT2, B4GALT6, BAG2, BCAS3, BCKDHA, BCL9, BRAF, BTBD3, CADPS, CAMTA1, CAPRIN1, CAPZA1, CCN2, CDC37L1, CDC50A, CDC6, CDKN2AIP, CGNL1, CHD1, CHRM3, CKMT2, CLASP1, CLCN6, CMAS,
CNOT6, CNOT6L, CNTN1, COG5, COL15A1, CRIPT, CRISPLD1, CRTC3, CRYBG3, CSE1L, CTNNB1, CXXC5, DCX, DGUOK, DHX32, DHX8, DIPK1A, DLC1, DNAJC25, DOP1A, DSCAML1, DST, DYNC1H1, DYNC1I2, ECH1,
EHD4, EIF3CL, EIF4G2, EML4, EML5, ENSG00000254692, ENSG00000255330, ENSG00000284946, ENSG00000284952, ENSG00000285238, ENSG00000285542, ENSG00000286001, ESRP1, EVI5, EVL, EXD2, FAM120A, FANCD2, FAT3, FBN2, FBXO30, FEM1B, FRAS1, FRY, GABBR1,
GALNT1, GANAB, GBA1, GCA, GNA13, GNAS, GNB4, GPD1, GPM6A, GPN1, GPSM2, GPX3, GRIA3, GRIN2A, H4C12, HADHA, HDAC1, HIPK1, HIVEP2, HNRNPA0, HNRNPD, HSPE1-MOB4, IDI1, INTS14, IVNS1ABP,
KCND3, KCTD12, KCTD20, KDM2A, KIAA0408, KIDINS220, KIF2A, KIF9, KLHDC3, KLHL24, KMT2E, KPNA4, LAMA4, LRATD2, LRCH4, LRIG2, LRP6, LRRC49, LSM14A, LSM14B, MACF1, MAP3K3, MAP7, MAPKAPK3, MARK2,
MATN2, MCFD2, MED13L, MGA, MLEC, MMACHC, MOB4, MOSMO, MPDZ, MRPL42, MSH6, MXI1, MYB, MYBL1, NAAA, NAP1L1, NCEH1, NCK1, NDRG4, NDUFS5, NFIA, NFIL3, NOTCH1, NR3C1, NRF1,
NRP1, NSF, NUAK1, NUFIP2, NUMB, NUMBL, OGT, P3H1, PARD3, PCF11, PDLIM1, PDLIM5, PDZD2, PIK3CA, PIP4K2A, PLCB1, PLEKHB2, PLXNA3, PNPLA3, POMP, PPFIBP1, PRAG1, PRDM2, PRIMPOL, PRKAA1,
PRKCA, PRPF39, PSD3, PSMC2, PSPC1, PTEN, PTPN4, PTPRK, PUS7L, PYURF, RAB2A, RAB5B, RAD23B, RAE1, RASA1, RBL1, RBM22, RBMXL1, REEP3, RER1, REV3L, RHOBTB2, RICTOR, RNF115, RNF138,
RNF139, RNF213, RORA, RPL17, RPL17-C18orf32, RPL6, RPRD2, RPS18, RTN3, RYR2, SAMD8, SAMM50, SBNO1, SCAF11, SCN2A, SDHA, SELENON, SENP2, SETD3, SF3B5, SFT2D2, SH3GL2, SLC20A1, SLC20A2, SLC25A3,
SLC33A1, SLC38A2, SLC39A14, SLC40A1, SLC44A1, SLC7A2, SLIT2, SLTM, SMAP1, SMARCA2, SMG1, SNX4, SNX5, SORL1, SP4, SPAG9, SPRED1, SRGAP1, SSH2, SULF2, SYNE2, SYP, TANC2, TANK, TATDN1,
TATDN3, TFAM, TIA1, TIMM17B, TLE5, TLN2, TM9SF1, TMED7, TMED7-TICAM2, TMEM161B, TMEM209, TMEM25, TPCN1, TRAF3IP2, TRAPPC9, TRIP4, TUBA4A, TUT4, UBA6, UBE2B, UBE2K, UBE4A, UBE4B, UBL3, UBR5,
UBTD2, UBXN4, UFL1, USP9X, USP9Y, VAPA, VDAC3, VMP1, VPS29, VPS33B, WBP11, WDFY3, WDR17, WDR33, WDR44, XPNPEP1, XPO5, XPO6, XPR1, YPEL5, YY1, ZBTB20, ZC3H12C, ZFHX3, ZFX,
ZMYM2, ZNF618

Targets supported by HITS-CLIP, PAR-CLIP (55):
PTPRF, HSP90B1, HUWE1, CHD4, GHITM, TRIM37, RBM39, RPIA, ARPC2, PTPRG, SF3B1, HSPD1, KDM4B, ANKRD11, CHD3, PHF8, PLEC, DGCR8, HERC2, FLNC, PXDN, MCM7, FNBP1, EIF3A, ABCF1,
USP7, FOXJ3, IPO5, NUCKS1, PFN2, GLUL, GPI, CCDC47, TGFBR1, CCT3, PLXNA1, SRPRA, NBEA, FLNB, EMSY, CLTC, PAPOLA, KLHL11, INSIG1, SELENOT, RCOR1, CMIP, LRP1, GGNBP2, COL1A1,
MICU1, AP3D1, ROCK1, MYC, DLST

Targets supported by PAR-CLIP (548):
ATG7, ERCC6L2, IMPDH2, PLRG1, UBQLN4, PPP1R15B, INF2, SPACA6, ATXN1L, LRP5, RBM47, PELI1, TSPYL2, RAB12, YOD1, KDM3B, PPFIA3, EEF1A2, PES1, SLC71A2, EIF4G1, HNRNPUL2, SCD, RPL38, TNFAIP8,
ZNF292, RAB7A, DRAXIN, SMARCD2, SYNCRIP, MARK4, ENSG00000198211, SMARCB1, RELB, TAF1, PEG10, RNPEPL1, TNKS2, IER3, C5orf24, METAP2, FOXO3, PHYKPL, TLE3, UBAP2L, TULP4, ANXA11, ADORA1, ID3, EEIG1,
ACTG1, LAPTM5, ZNF638, NF2, PALLD, LAMC1, POLD1, ZMYND19, PFDN1, EPS15L1, THBS1, NOL7, ZCCHC24, CIAPIN1, MRPL27, GTF3C1, XPC, RPL3, CASTOR2, LMNB1, CSNK1E, DNMT1, PPEF1, DPF2, HNRNPA2B1,
POGLUT1, HNRNPH1, DLG5, MRRF, TOP2A, GLG1, NIPBL, BRWD1, PCNA, STK24, EIF2B5, TRA2A, ARF5, MYCBP2, PRDX4, DDX46, SAFB, CHAF1B, KMT2D, TADA3, IQSEC2, ZBTB10, AOC1, KLHL28, MLXIP,
TSPAN13, TRAK1, SDHB, FHIP2A, LARP1, FAM234B, CCNB1, SLC1A5, CCT4, FBXO21, TPP1, SERTAD1, SLC26A4, PPT2, SNRPG, ADAR, SS18, RAB35, TNRC6C, CBX5, ACACA, UQCC3, HIPK2, TAOK2, PKM,
KIRREL1, CALM1, GON7, UBN1, ACTN4, KANSL1, SMARCA5, REXO1, TDP2, WDR26, GRWD1, ATF7IP, UBR4, EVC, FASN, AFF4, SERPINE1, PDIA4, TAOK3, GMEB1, PCSK7, TMEM170A, FANCA, NOP58, KPNB1,
EGR1, RPLP1, OGA, PPRC1, ATXN2L, DAG1, PTPN1, NR2E1, DTWD2, BAZ1A, NSRP1, OGDH, TMX2, MT-ND6, CDK4, STAT3, PPP3R1, STIM2, ITGB1BP1, TMEM245, SRSF1, NEDD4L, MSN, AHNAK, MCM10,
BYSL, CENPF, MAP2K7, NUP85, ARHGDIA, CDCP1, SERINC1, ADGRL1, TPX2, SH2D4A, BRD3, TNRC18, MAP4, KIF1C, KAT2A, BIRC6, MRPL34, FAT1, ARAP1, TRPS1, RBM10, PDLIM7, EEF2, SARS1, RAB8A,
BLTP2, SYMPK, HNRNPH3, FBXO32, CCN1, CCAR1, DQX1, FOXF1, TPCN2, ATAD2, DCTN1, RABGEF1, CAST, VCPKMT, STAT1, PIGO, RSF1, MAX, PAXBP1, PLAU, PA2G4, CDC37, HMGB2, SMG7, HAPSTR1,
IQGAP1, STRN3, CASKIN2, ENSG00000258674, RFX3, STARD13, CXADR, AURKB, ZNF800, DDX23, HSPG2, NELFE, TYRO3, TIAL1, DYRK1A, VAPB, AHCY, TXNL1, PRPS2, KHSRP, RNGTT, CBFB, PNN, FAM177A1, HTT,
CFL2, KAT5, TSLIG3B, LAMA5, DHX38, RACGAP1, PRR12, CTNND1, BAZ2A, PSMB4, ERMP1, SLC26A2, RBM15B, NPM1, ATP2A2, TXLNG, ZMAT2, POLR1A, KCNC4, LCP1, RPS21, PER1, KIAA1143, ZDHHC5, FAM13B,
SEC24C, DCAF7, OTUD7B, PARP1, SUMF2, TM7SF3, AMY1B, ATP5MF, JUP, MRPS2, CERS2, PHIP, PLIN3, ODC1, NFIC, FADS2, NSUN4, ABCF2, ATP2B4, BTG2, SDAD1, BZW2, SMG5, ANTXR1, XRCC6,
RPS4X, TBC1D14, MED1, FXR2, MIER1, RCN2, CASP8, TKT, FRYL, MARVELD3, AKAP12, MOB3A, DCAKD, ITGA6, BCL2L11, SF3A1, STK11IP, MON1A, PCSK6, NFATC3, KAT6A, CLNS1A, GLIS2, LPCAT1, MYH10,
MTCL2, NCOR2, HK1, PRPF40A, SMARCE1, CEP85, PI4KA, KCTD1, PFKP, DIAPH1, UBE2R2, MND1, PCBP2, LDLR, SFPQ, SP1, TSR1, KCNK17, PEBP1, VARS1, ATG9A, HNRNPL, ZNF24, JADE2, SHMT2,
TNC, SNRNP70, ITGB4, VASP, HECTD1, FURIN, MIDN, GLO1, CCDC71, PPP1R9B, AREG, ATP5F1B, GAS2L1, CALR, FGFR2, NFATC1, NPHP4, MUC5B, SLC35F2, IRF2BPL, NIBAN2, PIAS1, EPHB4, TRAPPC2L, APC,
FUBP1, DHX36, NOP53, S100A6, NXF1, ABCB10, CNTNAP1, NOC2L, TUBB6, GRK2, HSPA5, COLGALT1, SLC2A1, HSP90AB1, DHCR7, HDAC4, DHCR24, VPS51, HELZ2, HSP90AA1, TNRC6A, SRGAP3, STK4, SNX27, ELFN2,
KRT8, SON, FBXL18, TRIP10, ELOC, MPRIP, PRNP, TRA2B, COPS6, TRIO, CCNT2, RPS9, SCYL1, BPTF, CXCL10, ISG20L2, CHERP, TAF3, PMEPA1, FLNA, DDB1, ERGIC1, TUBB, RPRD1B, BUB1,
BICRA, CSPG4, KCNG1, ETV5, LEMD3, HCFC1, PKD1, CDKN1A, MAN2B2, PI4KB, NR4A1, HDGFL2, ZNF460, MCM2, MAGOH, CKAP5, SPTBN1, WDR1, DSP, DLGAP4, C11orf58, USP39, TNPO1, SUPV3L1, EIF5,
CENPW, BCL9L, KCNH2, H2AC25, PEF1, CNNM2, TRIP12, DUSP4, MAP2K3, ASH1L, GGCX, CHD7, HDLBP, EPHA2, AJUBA, POLR2H, LTO1, LIMA1, SCMH1, LRP12, POLR3H, ETHE1, PBX3, SETD5, CAV1,
KRABD2, MATR3, CNIH4, DENND4A, UBE2I, SEC23A, KHDRBS1, REST, ARHGAP11A, CCNT1, TET3, SLC7A5, ANP32E, RBM12, MATCAP1, SLC39A10, CUTC, FUS, IL6ST, MICB, MBOAT7, LMAN2, SCAF1, UBA1, PRRC2C,
KLHL2, NUP98, H4C8, RPA1, CALM3, HIPK3, DHX35, FOXK1, ZNF367, USP8, GOSR1, HS3ST1, PTPN13, ZGRF1, PRPF8, CFAP251, TBC1D22B, CYP24A1, CFAP298, SCRT1, RFC1, CYTH1, ADD3, ITGB2, URI1,
S100A11, EIF3B, TARDBP, CTNNA1, CLUH, DOCK2, SYNPO, RHPN2, UTP3, FBXW7, MAP4K4, ARCN1, UCHL1, PRRC2A, ARL6IP5, BCAT1, CD99L2, CTCF, S100A16, NOTCH3, TXNDC5, OSBPL6, COMMD9

Targets supported by PAR-CLIP, qCLASH (1):
NACA2

Targets supported by qCLASH (4):
- TACR3 (tachykinin receptor 3)
- SSH1 (slingshot protein phosphatase 1)
- KIF23 (kinesin family member 23)
- NFE2L1 (NFE2 like bZIP transcription factor 1)
